# 5'-flap endonuclease activity

Organism: Danio rerio
Source: Gene Ontology annotations
Aspect: molecular function
Evidence codes: IBA biological aspect of ancestor; IEA electronic annotation; ISS sequence or structural similarity

Catalysis of the cleavage of a 5' flap structure in DNA, but not other DNA structures; processes the 5' ends of Okazaki fragments in lagging strand DNA synthesis.

Genes annotated directly (6):
- dna2 (DNA replication helicase/nuclease 2): enables, IEA
- exo1 (exonuclease 1): enables, IBA
- fan1 (FANCD2 and FANCI associated nuclease 1): enables, ISS; IBA
- fen1 (flap structure-specific endonuclease 1): enables, IBA; IEA
- slx1b (structure-specific endonuclease subunit SLX1B): enables, IEA; IBA
- zgc:110269 (zgc:110269): enables, IBA

Identifier: GO:0017108
Synonyms: 5' flap endonuclease activity
Parent terms: is a DNA endonuclease activity, producing 5'-phosphomonoesters; is a flap endonuclease activity
